Disease: peripheral artery disease
Species: Xenopus laevis
Database: Alliance of Genome Resources disease annotations
Description: An artery disease that is characterized by build up of plaque in the arteries that carry blood to your head, organs, and limbs.
Identifier: DOID:0050830
Synonyms: peripheral arterial disease; peripheral arterial diseases; peripheral artery diseases
Parent terms: is a artery disease; is a atherosclerosis; is a peripheral vascular disease
Evidence codes: IEA electronic annotation

Associated genes (21):
- dab2ip.S (DAB2 interacting protein S homeolog): implicated via orthology, IEA based on DAB2IP (Hsa)
- p2ry12.L (purinergic receptor P2Y, G-protein coupled, 12 L homeolog): implicated via orthology, IEA based on P2RY12 (Hsa)
- serpine1.L (serpin peptidase inhibitor, clade E (nexin, plasminogen activator inhibitor type 1), member 1 L homeolog): marker via orthology, IEA based on SERPINE1 (Hsa)
- npy.L (neuropeptide Y L homeolog): marker via orthology, IEA based on NPY (Hsa)
- npy.S (neuropeptide Y S homeolog): marker via orthology, IEA based on NPY (Hsa)
- dab2ip.L (DAB2 interacting protein L homeolog): implicated via orthology, IEA based on DAB2IP (Hsa)
- b2m.L (beta-2-microglobulin L homeolog): marker via orthology, IEA based on B2M (Hsa)
- npy2rl.S (neuropeptide Y receptor Y2 like S homeolog): marker via orthology, IEA based on NPY2R (Hsa)
- npy5r.L (neuropeptide Y receptor Y5 L homeolog): marker via orthology, IEA based on NPY5R (Hsa)
- npy2r.L (neuropeptide Y receptor Y2 L homeolog): marker via orthology, IEA based on NPY2R (Hsa)
- serpine1.S (serpin peptidase inhibitor, clade E (nexin, plasminogen activator inhibitor type 1), member 1 S homeolog): marker via orthology, IEA based on SERPINE1 (Hsa)
- mthfr.L (methylenetetrahydrofolate reductase (NAD(P)H) L homeolog): implicated via orthology, IEA based on MTHFR (Hsa)
- npy5r.S (neuropeptide Y receptor Y5 S homeolog): marker via orthology, IEA based on NPY5R (Hsa)
- mthfr.S (methylenetetrahydrofolate reductase (NAD(P)H) S homeolog): implicated via orthology, IEA based on MTHFR (Hsa)
- b2m.S (beta-2-microglobulin S homeolog): marker via orthology, IEA based on B2M (Hsa)
- p2ry12.S (purinergic receptor P2Y, G-protein coupled, 12 S homeolog): implicated via orthology, IEA based on P2RY12 (Hsa)
- npy2r.S (neuropeptide Y receptor Y2 S homeolog): marker via orthology, IEA based on NPY2R (Hsa)
- ccn1.S (cellular communication network factor 1 S homeolog): marker via orthology, IEA based on CCN1 (Hsa)
- ccn1.L (cellular communication network factor 1 L homeolog): marker via orthology, IEA based on CCN1 (Hsa)
- adipoq.S (adiponectin, C1Q and collagen domain containing S homeolog): marker via orthology, IEA based on ADIPOQ (Hsa)
- adipoq.L (adiponectin, C1Q and collagen domain containing L homeolog): marker via orthology, IEA based on ADIPOQ (Hsa)
